Organism: Nakaseomyces glabratus CBS 138
Source: Gene Ontology annotations
Aspect: molecular function
Evidence codes: IEA electronic annotation

Genes annotated directly (1):
- CAGL0D04774g: enables, IEA

Further genes annotated to more specific terms (1):
CAGL0J04114g

GO term: ADP transmembrane transporter activity
Enables the transfer of ADP, adenosine diphosphate, from one side of a membrane to the other.
Identifier: GO:0015217
Parent terms: is a adenine nucleotide transmembrane transporter activity; is a purine ribonucleotide transmembrane transporter activity
Child terms with annotated genes: ATP:ADP antiporter activity (1)
